# positive regulation of calcium ion import across plasma membrane

Organism: Sus scrofa
Source: Gene Ontology annotations
Aspect: biological process
Evidence codes: IEA electronic annotation

Any process that activates or increases the frequency, rate or extent of calcium ion import across plasma membrane.

Genes annotated directly (2):
- GRM6 (glutamate metabotropic receptor 6): involved in, IEA
- MS4A1 (membrane spanning 4-domains A1): involved in, IEA

Identifier: GO:1905665
Synonyms: up regulation of calcium ion import across plasma membrane; up-regulation of calcium ion import across plasma membrane; upregulation of calcium ion import across plasma membrane
Parent terms: is a positive regulation of calcium ion import; is a positive regulation of calcium ion transmembrane transport; is a regulation of calcium ion import across plasma membrane
Regulates: positively regulates calcium ion import across plasma membrane
